Organism: Caenorhabditis elegans
Source: WormEnrichr library Anatomic Associations WormBase 2018
Set type: genes associated with an anatomical structure

Genes (9):
ftt-2, inx-3, mes-3, mrg-1, nhr-2, plp-1, scc-1, sdn-1, sun-1

Gene set: ABar(WBbt:0006411)
